Hydroxyindoleacetic Acid
Homo sapiens, Enrichr library PhenGenI Association 2021

Set type: genes mapped to variants associated with a trait
Resource: https://www.ncbi.nlm.nih.gov/gap/phegeni

Genes (70):
VGLL4, FDPSP1, PROX1-AS1, MIR4494, ARHGAP32, ANKS1B, PLA2G4A, DUSP10, NTMT1, RPS2P21, TRAP1, NCOA2, SLC25A5P2, CCND3, WWOX, SPEF2, BRK1P2, LINC02885, MIR548AD, ATF1P1, RPAP3, HGC6.3, KIF25-AS1, GRXCR1, TP53AIP1,
SMG6, SDC3, QRSL1P2, RNA5SP484, VENTXP1, RNU6-14P, LINC00380, LOC101927056, MIR3150A, RPL5P19, PLEKHF2, MRPS36P3, SSTR1, KIF13B, HAS2-AS1, CLEC14A, KLHL13, LINC03041, RPL36AP25, SETP8, LOC654841, LINC00581, PHB1P1, PAX6-AS1, MCPH1,
PIEZO2, RSL24D1P7, RPL23AP54, CCSER1, ULBP3, MIR4420, COL4A3, ADAMTS1, LINC00963, CADM1, MAFB, ADAM12, RPL31P13, ROBO2, CYYR1, PCSK5, PRLR, MAGEB5, FTLP7, PTPRG
